# Progenitor cell, Embryo

Organism: Homo sapiens
Source: CellMarker 2.0
Tissue: Embryo
Condition: normal

Marker genes (2):
- ISL1 (ISL LIM homeobox 1): experiment (PMID 34789765)
- TBX5 (T-box transcription factor 5): experiment (PMID 34789765)

Cell Ontology: CL:0011026
Papers: Single cell multi-omic analysis identifies a Tbx1-dependent multilineage primed population in murine cardiopharyngeal mesoderm. Nature communications 2021 (PMID 34789765)
